Organism: Homo sapiens
Source: miEAA, GO Annotations mature

microRNAs (1):
hsa-miR-210-3p

microRNA set: positive regulation of iron ion import across plasma membrane (GO:1904440)
